Organism: Homo sapiens
Source: Enrichr library Rare Diseases AutoRIF ARCHS4 Predictions
Set type: genes associated with a disease
Resource: https://amp.pharm.mssm.edu/geneshot/

Genes (200):
ABCC1, ABCD1, ACIN1, ACTN4, ADAR, AKT1, AKT1S1, ANAPC2, ANKRD52, APH1A, ARHGEF11, ARHGEF2, ATP13A3, ATXN2L, ATXN7L3, B4GALT5, BAG6, BCL3, BLTP2, CALR, CAPNS1, CARM1, CCAR2, CCDC71, CEBPB,
CENPB, CERS2, CHMP4B, CHPF2, CLCN7, CLUH, CMTR1, CNOT1, CTSZ, DCAF15, DHX37, DHX38, DLST, DNM2, DOT1L, EHD1, EIF3B, EIF4G1, ELF4, EPOP, ERF, FAM120A, FBRS, FBXL19, FLII,
FLNA, FOSL2, FURIN, GAA, GAK, GANAB, GATAD2A, GCN1, GNB2, GRAMD1A, GRINA, GRN, HDGF, HDLBP, HELZ2, HIRA, HNRNPL, HNRNPUL1, HTT, ICAM1, IER3, IGF2R, INCENP, INF2, INPPL1,
INTS1, IRAK1, ISY1-RAB43, KDM2A, KDM5C, KHNYN, KHSRP, KLF16, LAMP1, LASP1, LMNB1, LMNB2, LRRC59, MAFG, MAN2B1, MAPKAPK2, METRNL, MGAT1, MGAT4B, MINK1, MLEC, MMP14, MOGS, MSC, MYH9,
MYO9B, NACC1, NCOR2, NDST1, NECTIN2, NELFB, NFKB1, NFKB2, NIBAN2, NINJ1, NOP9, NPLOC4, NUCB1, OGFR, P4HB, PACSIN2, PCNX3, PFKFB3, PHRF1, PI4K2B, PIEZO1, PIM3, PKM, PLAUR, PLCB3,
PLEKHM2, PLXNB2, PNPLA6, PPARD, PPIF, PPP6R1, PRKCSH, PRPF8, PRRC2A, PTBP1, PTPN1, RAB35, RAB5C, RAD23B, RAPGEF1, RELB, REXO1, RIPK1, RNF19B, RPTOR, RRBP1, SART1, SBF1, SBNO2, SCAF1,
SDF4, SEC16A, SEC61A1, SENP3, SEPTIN9, SLC39A7, SLC4A2, SMARCD2, SMG5, SNX9, SPHK1, SPSB1, SQOR, SRC, STRN4, SUPT6H, SURF4, SZRD1, TAOK2, TATDN2, TBC1D2B, TFE3, TGOLN2, TICAM1, TLN1,
TMEM127, TMEM259, TMEM63B, TNIP1, TPM4, TRAF1, TRAF7, TRAPPC10, TRIM25, TRIM28, TRIP10, TRIP12, TRRAP, U2AF2, UBE2Z, UBR4, UBTF, UPF1, USP12, WDR1, WDR81, XAB2, ZC3H12A, ZC3H7B, ZDHHC5

Gene set: Non-small cell lung cancer
